inorganic ion homeostasis
Sus scrofa, Gene Ontology annotations

Any process involved in the maintenance of an internal steady state of inorganic ions within an organism or cell.

Identifier: GO:0098771
Parent terms: is a chemical homeostasis
Child terms with annotated genes: intracellular iron ion homeostasis (60); intracellular zinc ion homeostasis (25); magnesium ion homeostasis (9); phosphate ion homeostasis (15); sulfate ion homeostasis (1); chloride ion homeostasis (4); copper ion homeostasis (7); manganese ion homeostasis (2); calcium ion homeostasis (141); potassium ion homeostasis (15); sodium ion homeostasis (21); multicellular organismal-level iron ion homeostasis (8); ammonium homeostasis (4)
Aspect: biological process
Evidence codes: IBA biological aspect of ancestor; IEA electronic annotation

Genes annotated directly (4):
- FBXL5 (F-box and leucine rich repeat protein 5): involved in, IEA
- FXN (frataxin): involved in, IEA
- HAMP (hepcidin antimicrobial peptide): involved in, IEA
- UNC93A (unc-93 homolog A): involved in, IBA

Further genes annotated to more specific terms (275):
EDN3, PSEN1, ATP4A, ATP1B2, CYB561, F1RXT0, ATP1A2, CCR1, TRPC5, MT1D, TMPRSS6, KCNH2, XPR1, WNK1, ATP12A, TMEM163, ATP4B, CRSP3, CAV3, SLC12A5, CCDC22, CD40, BAK1, ATP2A2, ATP1B1,
I3LP88, PKHD1, MAIP1, HTR2B, HCRTR1, NPPC, MCUB, SLC11A1, STOML2, F1SUK9, WNK4, ZNG1, RAP1GDS1, CNNM3, SCN7A, TMCO1, PDZD8, CRSP-2, SLC8A2, ENPP3, HEPHL1, HERPUD1, DHRS7C, TF, A0A287AXL4,
A0A286ZRK1, RMDN3, MCUR1, ITPR3, SMAD4, CALB1, SELENOK, ATP13A2, TMTC2, CNNM2, GLUL, GDF2, FRRS1, ATP2C1, A0A287AF21, CAV1, SMAD5, SLC8A3, CASQ2, SLC34A1, FTH1, FTHL17, DRD4, TRPA1, HJV,
CACNA1A, NCOA4, EDNRA, ATP6V1G1, KCNQ1, ATP1A4, SCNN1B, ATP7A, ATP13A1, NT5E, CIB2, RHCG, TMEM178A, RYR1, VAPB, SLC40A1, CALHM5, SLC30A5, MICU3, TRPV5, MICU2, WNT5A, APP, ACO1, SLC39A4,
KCNJ13, ABCC6, MCU, SLC17A8, ATP2B3, MT-2B, ATP1A3, CNNM4, GCM2, SLC34A2, ATP2A3, KCNK16, SLC39A7, PLN, A0A8W4FM29, FTMT, A0A287B9Z5, A0A8W4FG92, VMA12, TPCN2, SCNN1G, MT4, LOC396563, MT1E, COMMD1,
NUBP1, WFS1, TRPC6, SLC1A1, TMEM203, SLC8B1, SLC39A13, HTR2A, SCNN1A, ATP13A5, RYR2, TFRC, ATP2B4, STIM2, ATP6V1A, A0A287A5K8, PACS2, PTH, MT1A, KCNH1, PSEN2, EDN2, LOC102166944, CLCC1, SLC25A23,
HRC, STC2, TRPC3, ANKH, MT3, ATP6V0D1, SLC34A3, SCO2, F1SJA8, VPS54, LOC102162930, SLC10A7, F2, CASR, ARF1, ATP13A3, ZNHIT1, HPX, C19orf12, PML, RYR3, TMC8, GLRX3, SLC41A1, TMEM94,
SLC24A3, ABCB7, A0A8D0YZP3, SLC17A6, SV2B, TSPOAP1, SLC30A7, GLRX5, ASPH, TRPC4, ISCU, SLC9A3, RHAG, SLC9B2, ATP2B1, OTC, SLC24A2, SLC8A1, FTL, CNR1, SMAD9, CHERP, SLC30A8, ATP1B3, HFE,
EDNRB, GRID2IP, HTR2C, TMC6, ATP2C2, SPPL2C, ATP1A1, FAM20A, MT1F, TFR2, METTL1, SLC9A1, BOK, CAV2, EGLN1, TMEM174, ERFE, SLC39A9, EDN1, DMTN, CYB561A3, CA12, TRPM7, F1SUY7, SLC39A8,
A0A287BBW3, A0A287AI89, F1S983, BOLA2B, CALB2, FGF23, SMDT1, AFG3L2, DMPK, TMEM165, MT2B, DRD3, A0A5G2QZD3, HMOX1, CIB3, SFRP4, HCRTR2, MYC, SELENON, CCL3L1, ENPP1, COX19, TGM2, BMP2, MT1C,
STIM1, TRPC1, CCDC47, SLC24A4, TRPC7, A0A8D2BP27, BMP6, ATP2B2, IREB2, ITPR1, A0A8W4FB28, LETM1, ATP6V0A2, STC1, FATE1, ATP13A4, SPP1, SOD1, TUNAR, TNFRSF11A, SLC24A5, SLC35G1, KCNA1, CNNM1, SLC24A1
